microRNA set: Nudt10
Species: Mus musculus
Database: miEAA, miRTarBase mature

microRNAs (2):
- mmu-miR-19b-3p
- mmu-miR-301b-3p
